PD129778
Homo sapiens, Probes & Drugs

Targets (9):
- GRIN2D (glutamate ionotropic receptor NMDA type subunit 2D): biochemical pActivity 6.38
- GRIN2A (glutamate ionotropic receptor NMDA type subunit 2A): biochemical pActivity 6.38
- GRIN3B (glutamate ionotropic receptor NMDA type subunit 3B): biochemical pActivity 6.38
- BCHE (butyrylcholinesterase): biochemical pActivity 4.92
- GRIN2C (glutamate ionotropic receptor NMDA type subunit 2C): biochemical pActivity 6.38
- ACHE (acetylcholinesterase (Yt blood group)): biochemical pActivity 4.94
- GRIN3A (glutamate ionotropic receptor NMDA type subunit 3A): biochemical pActivity 6.38
- GRIN1 (glutamate ionotropic receptor NMDA type subunit 1): biochemical pActivity 6.38
- GRIN2B (glutamate ionotropic receptor NMDA type subunit 2B): biochemical pActivity 6.38
